SLC32A1 (Homo sapiens): relations recorded in MSigDB transcription factor motif sets

SLC32A1 has its expression controlled by CBFA2T2; CBFA2T3; LEF1; MAZ; MEF2A; NR1H4; NR3C1.